Transcription factor: Hoxb5 (homeobox B5) (part 2 of 2)
Species: Mus musculus
Database: TFLink, small- and large-scale evidence

Targets, continued:
Mms19, Mms22l, Mn1, Mnt, Moap1, Mob1a, Mob3a, Mob3b, Mob3c, Mob4, Mocs1, Mocs3, Mon1a, Morc3, Morc4, Morf4l2, Morn2, Morn5, Mov10, Moxd1, Mpc1, Mpc2, Mpg, Mphosph6, Mphosph9,
Mpl, Mplkip, Mpnd, Mpped2, Mprip, Mpv17l, Mpv17l2, Mpz, Mpzl1, Mri1, Mrm1, Mroh1, Mroh5, Mroh8, Mrpl10, Mrpl12, Mrpl13, Mrpl20, Mrpl21, Mrpl3, Mrpl33, Mrpl37, Mrpl39, Mrpl40, Mrpl41,
Mrpl43, Mrpl45, Mrpl47, Mrpl48, Mrpl53, Mrps10, Mrps12, Mrps15, Mrps16, Mrps18a, Mrps18b, Mrps2, Mrps23, Mrps25, Mrps27, Mrps33, Mrps34, Mrps35, Mrps7, Mrtfa, Mrto4, Msantd3, Msh3, Msi1, Msi2,
Msl1, Msl2, Msl3, Msmo1, Msn, Msrb2, Mta1, Mta3, Mtarc2, Mtbp, Mtch2, Mtcl1, Mtcp1, Mtdh, Mtf1, Mtf2, Mtfr1, Mtg1, Mthfd2l, Mthfsd, Mtif2, Mtif3, Mtm1, Mtmr10, Mtmr12,
Mtmr14, Mtmr2, Mtnap1, Mtor, Mtres1, Mtrex, Mtrf1l, Mtrr, Mtss2, Mtus2, Mtx1, Mtx3, Mvb12b, Mxd3, Mxd4, Mxi1, Mxra8, Myb, Mybpc2, Myc, Mycbp, Mycbp2, Mycn, Myd88, Myef2,
Myh10, Myl12a, Myl12b, Myl2, Myl4, Myl6b, Myl9, Myo15a, Myo18a, Myo19, Myo1c, Myo1e, Myo5a, Myo6, Myo7a, Myo9b, Myom3, Mypop, Myrf, Mysm1, Myt1l, N4bp2, N4bp2l1, N4bp3, Naa11,
Naa12, Naa15, Naa20, Naa30, Naa35, Naa40, Naaa, Nabp2, Nacc1, Nadk, Nadk2, Nadsyn1, Naga, Nagk, Nagpa, Nags, Nalf1, Nap1l4, Napepld, Napg, Nat8f1, Nat9, Naxd, Naxe, Nbeal1,
Ncapg, Ncaph, Ncbp2, Ncbp2as2, Nccrp1, Nckap1, Nckap5, Nckipsd, Ncmap, Ncoa1, Ncoa4, Ncoa5, Ncoa6, Ncoa7, Ncor2, Ncs1, Ndc1, Nde1, Ndfip2, Ndnf, Ndrg1, Ndrg2, Ndrg3, Ndst3, Ndufa10,
Ndufa11, Ndufa12, Ndufab1, Ndufaf1, Ndufaf3, Ndufaf4, Ndufaf5, Ndufaf8, Ndufb11, Ndufb11b, Ndufb3, Ndufb5, Ndufb7, Ndufb9, Ndufs2, Ndufs3, Ndufs5, Ndufs6, Ndufv1, Ndufv2, Necab3, Necap1, Nectin2, Nectin3, Nedd4,
Nedd4l, Nefl, Negr1, Nek2, Nek4, Nek5, Nek6, Nek7, Nek8, Nelfa, Nelfb, Nemp2, Net1, Neu1, Neurl1a, Neurl4, Neurog1, Neurog3, Nexn, Nf2, Nfam1, Nfat5, Nfatc2, Nfe2l2, Nfia,
Nfib, Nfic, Nfix, Nfkb1, Nfkb2, Nfkbib, Nfkbie, Nfkbil1, Nfkbiz, Nfs1, Nfya, Nfyb, Ngb, Ngly1, Nhej1, Nherf1, Nhlh1, Nhlrc1, Nhlrc3, Nhlrc4, Nhs, Niban1, Nif3l1, Nim1k, Nin,
Ninj1, Nip7, Nipa2, Nipal3, Nipbl, Nipsnap1, Nipsnap2, Nipsnap3b, Nisch, Nit1, Nkain4, Nkd1, Nkiras2, Nktr, Nkx2-1, Nkx2-2, Nkx2-3, Nkx6-1, Nle1, Nlgn2, Nlk, Nln, Nmbr, Nmd3, Nme1,
Nme2, Nme3, Nmnat1, Nmrk1, Nmrk2, Nnt, Noa1, Noc4l, Nod1, Nog, Nol12, Nol7, Nol8, Nomo1, Nop2, Nop53, Nop56, Nosip, Notch1, Notch3, Nova1, Nova2, Npas4, Npc1, Npcd,
Npepl1, Nphp1, Nphp4, Nploc4, Nptx1, Nr1d2, Nr1h2, Nr2c2, Nr2e1, Nr2f6, Nr4a1, Nr4a2, Nr4a3, Nr5a1, Nr6a1, Nradd, Nras, Nrbf2, Nrbp1, Nrcam, Nrdc, Nrep, Nrf1, Nrg3, Nrg4,
Nrip2, Nrip3, Nrk, Nrn1, Nrp1, Nrp2, Nrxn1, Nrxn2, Nsd2, Nsd3, Nsfl1c, Nsg1, Nsl1, Nsmaf, Nsmce1, Nsmce2, Nsmce3, Nsun2, Nsun3, Nsun5, Nt5c, Nt5c3, Nt5c3b, Nt5dc3, Nt5m,
Ntan1, Ntaq1, Ntm, Ntmt1, Ntn3, Ntng2, Ntpcr, Ntrk1, Ntrk3, Nubp1, Nubp2, Nubpl, Nucb2, Nucleolin, Nudt1, Nudt14, Nudt17, Nudt18, Nudt2, Nudt6, Nudt7, Nudt8, Nudt9, Nufip2, Numa1,
Nup107, Nup133, Nup155, Nup188, Nup205, Nup210, Nup54, Nup58, Nup62cl, Nup85, Nup88, Nup93, Nusap1, Nxnl2, Nxpe3, Nxph1, Nxph4, Nynrin, Oaf, Oard1, Oaz2, Ocel1, Ociad1, Ociad2, Ocrl,
Odf2, Oga, Ogdh, Ogdhl, Ogfod1, Ogfod2, Ogfr, Ogg1, Ola1, Olfm1, Olfml2a, Olfml3, Olig2, Oma1, Opa1, Or2t45, Or51b4, Or8u10, Orai1, Orai3, Orc2, Orc3, Orc6, Ormdl1, Osbp,
Osbp2, Osbpl10, Osbpl1a, Osbpl2, Osbpl6, Osbpl8, Osbpl9, Oser1, Osgep, Osm, Osmr, Osr2, Ost4, Ostf1, Ostm1, Otub1, Otub2, Otud3, Otud5, Otud6b, Otud7b, Otulinl, Otx1, Ovca2, Ovol1,
Oxa1l, Oxr1, Oxsm, Oxsr1, P2rx2, P2rx4, P2rx5, P2rx7, P2ry2, P3h1, P4ha1, P4hb, Pabir1, Pabpn1, Pacrg, Pacrgl, Pacs2, Pacsin1, Pacsin3, Padi4, Paf1, Pafah1b2, Pafah1b3, Pafah2, Pag1,
Pagr1a, Pagr1b, Paics, Paip1, Paip2, Paip2b, Pak1ip1, Pak4, Pak6, Pakap, Palb2, Palm3, Pals2, Pam, Pank1, Pank2, Panx2, Paox, Papola, Papss1, Pard3, Pard3b, Pard6b, Parg, Park7,
Parl, Parn, Parp12, Parp2, Parva, Parvb, Pate2, Patz1, Pax2, Pax5, Pax6, Pax7, Paxip1, Pbld1, Pbld2, Pbx1, Pbx3, Pbx4, Pcbd2, Pcbp1, Pcbp2, Pcbp4, Pcca, Pccb, Pcdh1,
Pcdh15, Pcdh8, Pcdh9, Pcdhac1, Pcdhgc3, Pcgf2, Pcgf5, Pcid2, Pcif1, Pcmt1, Pcmtd1, Pcna, Pcnx3, Pcolce, Pcsk2, Pcsk4, Pcsk9, Pcyox1, Pcyox1l, Pcyt2, Pdap1, Pdcd10, Pdcd2, Pdcd2l, Pdcd5,
Pde10a, Pde3b, Pde4a, Pde4c, Pde4d, Pde4dip, Pde8a, Pde8b, Pdgfa, Pdgfb, Pdgfc, Pdgfra, Pdha1, Pdhx, Pdia6, Pdik1l, Pdk1, Pdk2, Pdlim5, Pdlim7, Pdp1, Pdpr, Pds5a, Pdss1, Pdss2,
Pdxdc1, Pdxp, Pdzd2, Pebp1, Pecam1, Peli3, Pelp1, Penk, Per2, Perp, Pet117, Pex1, Pex13, Pex16, Pex3, Pex7, Pfdn2, Pfkfb2, Pfkfb3, Pfkp, Pfn2, Pfn4, Pgap1, Pgap2, Pgf,
Pgghg, Pgk1, Pgm2, Pgm5, Pgs1, Phactr2, Phactr4, Phax, Phb2, Pheta1, Pheta2, Phf13, Phf14, Phf19, Phf2, Phf21a, Phf23, Phf24, Phf3, Phf7, Phip, Phka1, Phlda1, Phldb1, Phldb2,
Phldb3, Phlpp1, Phospho1, Phospho2, Phtf1, Phyh, Phykpl, Pi4k2b, Pi4ka, Pianp, Pias2, Pick1, Pid1, Pierce2, Piga, Pigb, Pigf, Pigk, Pigl, Pign, Pigq, Pigs, Pigw, Pigz, Pih1d1,
Pik3ap1, Pik3c2a, Pik3ca, Pik3cb, Pik3cd, Pik3ip1, Pik3r1, Pik3r2, Pik3r5, Pikfyve, Pim2, Pip4p1, Pip5k1b, Pithd1, Pitpnb, Pitpnc1, Pitpnm2, Pitx2, Pitx3, Piwil2, Pja1, Pkd2l2, Pkdcc, Pkdrej, Pkib,
Pkig, Pkn1, Pkn2, Pkn3, Pkp1, Pla2g12a, Plaat5, Plagl2, Plbd2, Plcb2, Plcb3, Plcb4, Plcd3, Plch2, Plcxd1, Plcxd2, Pld2, Pld3, Plec, Plekha2, Plekha3, Plekha4, Plekha5, Plekha7, Plekhb2,
Plekhf1, Plekhg1, Plekhg2, Plekhg3, Plekhg5, Plekhh1, Plekhh3, Plekhj1, Plekhm2, Plekhm3, Plekho1, Plekho2, Plin3, Plin5, Plk3, Plod1, Plod3, Plp2, Plpbp, Plpp4, Plpp5, Plpp7, Plppr2, Plppr3, Pls1,
Plscr1, Plscr3, Pltp, Plxdc2, Plxna1, Plxna3, Plxnc1, Pmaip1, Pmepa1, Pmm2, Pmpca, Pmpcb, Pms1, Pms2, Pnkd, Pnkp, Pnma1, Pnma2, Pnmt, Pno1, Pnpla7, Pnrc1, Poc5, Podn, Podxl2,
Pofut1, Pogk, Poglut1, Poglut3, Pogz, Pola1, Polb, Pold1, Pold2, Pold3, Pole, Polg, Polg2, Polh, Poli, Polk, Polr1a, Polr1c, Polr1d, Polr1e, Polr1g, Polr2d, Polr2e, Polr2h, Polr2j,
Polr2l, Polr2m, Polr3c, Polr3f, Polr3g, Polr3h, Polrmt, Pomgnt1, Pomp, Pomt1, Pon2, Pop5, Por, Porcn, Pou2f1, Pou2f2, Pou4f1, Pou4f2, Pou4f3, Pou6f1, Ppa2, Ppara, Ppard, Ppargc1b, Ppat,
Ppcs, Ppfia1, Ppfia3, Ppfibp1, Ppfibp2, Pphln1, Ppig, Ppih, Ppil3, Ppip5k1, Ppm1a, Ppm1d, Ppm1e, Ppm1f, Ppm1g, Ppm1j, Ppm1m, Ppp1cb, Ppp1cc, Ppp1r10, Ppp1r12b, Ppp1r12c, Ppp1r13b, Ppp1r13l, Ppp1r15a,
Ppp1r16b, Ppp1r18, Ppp1r2, Ppp1r21, Ppp1r26, Ppp1r3g, Ppp1r8, Ppp1r9b, Ppp2cb, Ppp2r1b, Ppp2r2d, Ppp2r3d, Ppp2r5a, Ppp3cc, Ppp4r1, Ppp4r2, Ppp4r3b, Ppp4r4, Ppp5c, Pprc1, Pqbp1, Pradc1, Prag1, Prcp, Prdm11,
Prdm12, Prdm15, Prdm16, Prdm9, Prdx1, Prdx2, Prdx4, Prdx6, Prelid1, Prelid3a, Prelid3b, Prep, Prex1, Prickle1, Prickle2, Prickle4, Prim2, Prkaa1, Prkab1, Prkaca, Prkag1, Prkag2, Prkar1b, Prkar2a, Prkar2b,
Prkca, Prkcd, Prkcg, Prkcq, Prkg1, Prkn, Prkrip1, Prm2, Prm3, Prmt3, Prmt7, Prob1, Prorsd1, Proser1, Proser2, Prox1, Prpf38a, Prpf38b, Prpf40b, Prpf8, Prpsap1, Prpsap2, Prr12, Prr14, Prr14l,
Prr16, Prr18, Prr23a1, Prr29, Prr3, Prr36, Prr5, Prrc1, Prrc2c, Prrg2, Prrg3, Prrg4, Prrt1, Prrt1b, Prrt2, Prss12, Prss16, Prss36, Prss38, Prtn3, Prune1, Prune2, Prxl2a, Prxl2c, Psd,
Psd2, Psd3, Psd4, Psen2, Pskh1, Psma4, Psmb1, Psmb2, Psmb4, Psmb9, Psmc2, Psmc3ip, Psmc4, Psmc6, Psmd1, Psmd11, Psmd14, Psmd2, Psmd3, Psmd5, Psmd7, Psmd8, Psmd9, Psme1, Psme2,
Psme3, Psme4, Psmg1, Psmg2, Psph, Pstpip2, Ptbp1, Ptbp3, Ptcd1, Ptcd2, Ptcd3, Ptch2, Ptchd1, Ptchd3, Ptdss2, Ptf1a, Ptger4, Ptges2, Ptges3l, Ptgfrn, Ptgis, Pth1r, Ptk2, Ptms, Ptov1,
Ptp4a1, Ptp4a2, Ptp4a3, Ptpa, Ptpdc1, Ptpn13, Ptpn14, Ptpn3, Ptpn4, Ptpn5, Ptpn9, Ptpra, Ptprd, Ptprg, Ptprj, Ptprm, Ptprn, Ptpru, Ptrh2, Pts, Pum1, Pum2, Pum3, Purb, Pus1,
Pus10, Pus3, Pus7, Pwwp2b, Pxk, Pxmp2, Pxn, Pycr3, Pygo1, Pygo2, Pyurf, Qdpr, Qki, Qng1, Qrfpr, Rab11fip2, Rab11fip3, Rab13, Rab14, Rab15, Rab20, Rab21, Rab23, Rab24, Rab26,
Rab27a, Rab2b, Rab34, Rab35, Rab36, Rab37, Rab3b, Rab3d, Rab3gap1, Rab3il1, Rab3ip, Rab40c, Rab4a, Rab4b, Rab5c, Rab8a, Rab9, Rabepk, Rabgap1, Rabgap1l, Rabgef1, Rabggta, Rabggtb, Rabl2, Rabl6,
Rac1, Rac2, Racgap1, Rad18, Rad51ap1, Rad51c, Rad54b, Rad54l, Rad54l2, Rad9b, Radil, Raet1e, Raf1, Rai1, Rai14, Ralb, Ralgapa2, Ralgapb, Ralgds, Ralgps1, Ralgps2, Raly, Ramp1, Ramp2, Ranbp1,
Ranbp17, Ranbp6, Ranbp9, Rap1b, Rap1gap, Rap1gds1, Rap2c, Rapgef2, Rapgef3, Rapgefl1, Raph1, Rara, Rarg, Rars2, Rasa4, Rasal1, Rasef, Rasgef1b, Rasgrf2, Rasgrp1, Rasgrp2, Rasl10a, Rasl10b, Rasl11b, Rassf1,
Rassf10, Rassf2, Rassf3, Rassf7, Rassf8, Rb1, Rbbp5, Rbbp6, Rbbp7, Rbfa, Rbfox2, Rbfox3, Rbl1, Rbm12, Rbm15, Rbm19, Rbm20, Rbm25, Rbm26, Rbm33, Rbm34, Rbm38, Rbm39, Rbm42, Rbm43,
Rbm47, Rbm48, Rbm4b, Rbm6, Rbm7, Rbmxl1, Rbmxl2, Rbpj, Rbpms, Rbsn, Rbx1, Rc3h2, Rcan1, Rcbtb1, Rcbtb2, Rcc1, Rchy1, Rcl1, Rcn2, Rcor1, Rcor2, Rcsd1, Rdh10, Rdh5, Rdm1,
Recql, Recql4, Reep2, Reep3, Reep6, Relb, Relch, Rell2, Relt, Rem2, Reps1, Rere, Resf1, Rest, Retreg1, Retreg2, Retreg3, Rev1, Rev3l, Rex1bd, Rexo1, Rexo2, Rexo5, Rfc1, Rfc2,
Rfc5, Rffl, Rfk, Rfng, Rft1, Rftn1, Rfx3, Rfx4, Rfx5, Rfx7, Rfxap, Rgl1, Rgl2, Rgl3, Rgma, Rgs10, Rgs16, Rgs17, Rgs19, Rgs2, Rgs3, Rgs7, Rgs9bp, Rhbdl3, Rhbg,
Rhebl1, Rhno1, Rhoa, Rhob, Rhobtb3, Rhoc, Rhod, Rhof, Rhog, Rhoh, Rhot1, Rhot2, Rhou, Rhpn2, Ric8a, Ric8b, Rictor, Rilp, Rimkla, Rimklb, Rims2, Rin3, Ring1, Ripk1, Ripor3,
Ripply2, Ripply3, Rita1, Rmdn1, Rmdn3, Rmnd5a, Rmnd5b, Rmp64, Rnaseh1, Rnaseh2a, Rnaseh2b, Rnaseh2c, Rnd2, Rnf10, Rnf115, Rnf121, Rnf122, Rnf123, Rnf13, Rnf130, Rnf138, Rnf139, Rnf14, Rnf141, Rnf144a,
Rnf144b, Rnf149, Rnf166, Rnf167, Rnf17, Rnf182, Rnf185, Rnf19b, Rnf2, Rnf208, Rnf215, Rnf217, Rnf220, Rnf26rt, Rnf31, Rnf34, Rnf38, Rnf39, Rnf4, Rnf43, Rnf44, Rnf6, Rnf7, Rnft1, Rnft2,
Rngtt, Rnls, Rnmt, Rnpepl1, Robo3, Rock1, Rock2, Rogdi, Rom1, Romo1, Ropn1l, Ror2, Rorc, Rp2, Rpa3, Rpain, Rpap2, Rpf1, Rpgrip1, Rpgrip1l, Rpia, Rpl10a, Rpl11, Rpl12, Rpl13,
Rpl13a, Rpl21, Rpl22l1, Rpl26, Rpl27, Rpl29, Rpl30, Rpl31, Rpl35, Rpl36, Rpl36a, Rpl37, Rpl5, Rpl6, Rpl7, Rplp0, Rplp2, Rpn2, Rpp21, Rpp25l, Rpp40, Rprd2, Rps14, Rps15, Rps15a,
Rps16, Rps17, Rps19, Rps19bp1, Rps2, Rps20, Rps21, Rps25, Rps29, Rps4x, Rps6, Rps6ka1, Rps6ka4, Rps6ka5, Rps8, Rptor, Rpusd4, Rraga, Rragb, Rragd, Rreb1, Rrh, Rrm2, Rrm2b, Rrp36,
Rrp7a, Rrp8, Rsad1, Rsbn1, Rsl24d1, Rsph3b, Rspo4, Rspry1, Rsrc1, Rsrp1, Rtca, Rtkn, Rtl6, Rtn1, Rtn2, Rtn4, Rtn4rl2, Rubcn, Rufy2, Rufy3, Rufy4, Rundc3a, Runx1t1, Runx3, Rusc1,
Rusc2, Ruvbl1, Rwdd2b, Rwdd3, Rxra, Rxrb, Rxylt1, Rybp, Ryk, Ryr3, S100a10, S1pr1, Saal1, Sack1b, Sack1h, Sacm1l, Sae1, Safb, Safb2, Sall3, Sall4, Samd1, Samd14, Samd15, Samd5,
Samd8, Sanbr, Sap30l, Sar1a, Sar1b, Sarm1, Sart3, Sash1, Satb1, Saxo2, Sbno1, Scaf1, Scaf4, Scaf8, Scap, Scarf2, Sccpdh, Scd1, Scgb1c1, Sclt1, Scly, Scmh1, Scn1b, Scn4b, Scn8a,
Scnn1a, Sco1, Sco2, Scpep1, Scrib, Scrn3, Scrt2, Scube2, Scube3, Sdad1, Sdc4, Sdcbp, Sdccag8, Sde2, Sdf2, Sdf4, Sdhaf2, Sec11a, Sec14l4, Sec16a, Sec22a, Sec22c, Sec23a, Sec24a, Sec24b,
Sec24d, Sec31a, Sec31b, Sec61a1, Sec61b, Secisbp2, Seh1l, Sel1l3, Selenof, Selenon, Sema3a, Sema3d, Sema4a, Sema6a, Sema6b, Sema6c, Sema6d, Senp1, Senp2, Senp3, Senp6, Senp7, Senp8, Sephs1, Sephs2,
Sepsecs, Septin10, Septin11, Septin2, Septin3, Septin4, Septin5, Septin8, Septin9, Serac1, Serf1, Serf2, Sergef, Serhl, Serinc1, Serinc3, Serp2, Serpinb6a, Serpini1, Sertad2, Sertad3, Sesn1, Setbp1, Setd1a, Setd1b,
Setd6, Setx, Sez6l, Sez6l2, Sf1, Sf3a1, Sf3a2, Sf3b4, Sfmbt1, Sfrp2, Sfrp5, Sfswap, Sft2d2, Sfxn1, Sgk1, Sgk3, Sgms1, Sgsh, Sgsm1, Sgtb, Sh2b1, Sh2b2, Sh2d3c, Sh3bgrl2, Sh3bp1,
Sh3bp2, Sh3bp5l, Sh3gl1, Sh3kbp1, Sh3pxd2b, Sh3rf3, Sh3tc1, Shank1, Shank3, Sharpin, Shc2, Shd, Shf, Shisa3, Shisa4, Shisa6, Shisa7, Shisal2a, Shkbp1, Shld2, Shmt1, Shoc2, Shox2, Shprh, Shroom2,
Sidt1, Siglec15, Sigmar1, Sik2, Sike1, Sin3a, Sinhcaf, Sipa1, Sipa1l1, Sipa1l3, Sir2l1, Siral2, Sirpa, Sirt1, Sirt2, Six1, Six2, Six4, Skap1, Skap2, Skic2, Skor1, Skp2, Slain1, Slain2,
Slc11a2, Slc12a2, Slc12a4, Slc12a5, Slc12a6, Slc12a7, Slc12a8, Slc12a9, Slc13a3, Slc16a1, Slc16a2, Slc16a3, Slc16a6, Slc17a7, Slc18a2, Slc19a1, Slc19a2, Slc1a1, Slc20a1, Slc22a12, Slc22a4, Slc22a5, Slc24a2, Slc24a3, Slc25a10,
Slc25a11, Slc25a12, Slc25a16, Slc25a22, Slc25a25, Slc25a27, Slc25a28, Slc25a30, Slc25a32, Slc25a35, Slc25a38, Slc25a4, Slc25a42, Slc25a43, Slc25a51, Slc26a2, Slc26a5, Slc27a1, Slc27a2, Slc27a3, Slc29a1, Slc2a3, Slc30a7, Slc30a8, Slc30a9,
Slc31a1, Slc32a1, Slc33a1, Slc34a2, Slc35a1, Slc35a3, Slc35a5, Slc35d1, Slc35d2, Slc35e1, Slc35e3, Slc35f3, Slc35f5, Slc35f6, Slc35g1, Slc35h1, Slc36a1, Slc36a4, Slc37a1, Slc37a3, Slc37a4, Slc38a12, Slc38a2, Slc38a6, Slc39a1,
Slc39a11, Slc39a13, Slc39a3, Slc39a7, Slc39a9, Slc43a1, Slc43a2, Slc43a3, Slc44a1, Slc44a2, Slc44a3, Slc45a4, Slc46a2, Slc46a3, Slc47a2, Slc48a1, Slc4a2, Slc4a5, Slc4a8, Slc50a1, Slc52a2, Slc60a1, Slc60a2a, Slc60a2b, Slc61a1,
Slc66a3, Slc67a2, Slc68a1, Slc6a17, Slc6a2, Slc6a20a, Slc6a21, Slc6a3, Slc6a4, Slc6a5, Slc6a6, Slc6a8, Slc7a1, Slc7a10, Slc7a6, Slc7a6os, Slc8a2, Slc8b1, Slc9a1, Slc9a3, Slc9a7, Slc9d1, Slco2a1, Slco3a1, Slirp,
Slit1, Slpi, Sltm, Slx1b, Slx4, Slx4ip, Smad2, Smad4, Smad5, Smad6, Smad7, Smad9, Smagp, Smap1, Smap2, Smarca4, Smarcb1, Smarcc1, Smarcd1, Smc2, Smc5, Smdt1, Smg5, Smg7, Smg8,
Smg9, Smim12, Smim14, Smim19, Smim20, Smim41, Smim8, Smo, Smpd3, Smpd4, Smtn, Smu1, Smurf2, Snai1, Snai3, Snap29, Snap47, Snap91, Snapc3, Snapin, Snca, Sncb, Snd1, Snf8, Snph,
Snrk, Snrnp35, Snrnp40, Snrpa, Snrpa1, Snrpd3, Snrpe, Snta1, Sntb1, Sntb2, Snu13, Snx1, Snx10, Snx11, Snx12, Snx13, Snx15, Snx17, Snx19, Snx22, Snx25, Snx27, Snx29, Snx32, Snx33,
Snx5, Snx8, Sobp, Socs2, Socs4, Sorcs2, Sorcs3, Sord, Sorl1, Sort1, Sos1, Sos2, Sox1, Sox12, Sox15, Sox30, Sox4, Sox5, Sox6, Sox7, Sox8, Sp1, Sp2, Sp3, Sp9,
Spaca6, Spaca9, Spag16, Spag4, Spag5, Spart, Spata17, Spata18, Spata21, Spata2l, Spata3, Spata32, Spata33, Spata6, Spata6l, Spata7, Spats2, Spc25, Spcs1, Spdya, Spdye4b, Specc1, Speg, Spg11, Spg21,
Spg7, Sphk1, Spi1, Spib, Spice1, Spidr, Spin1, Spindoc, Spink10, Spint1, Spint2, Spmip7, Spns1, Spns2, Spo11, Spock1, Spop, Spopl, Spout1, Sppl3, Spred1, Spred3, Spry1, Spry2, Spryd3,
Spryd7, Spsb2, Spsb3, Spsb4, Sptbn1, Sptbn4, Sptlc1, Sptlc2, Sptssa, Spty2d1, Sqle, Srcap, Srd5a1, Srd5a3, Srebf1, Srfbp1, Srgap1, Srgap2, Sri, Srm, Srp14, Srp19, Srpk2, Srpra, Srrd,
Srrm2, Srrt, Srsf1, Srsf10, Srsf11, Srsf3, Srsf4, Srsf5, Srsf6, Srsf9, Ss18l2, Ssbp1, Ssbp3, Ssc4d, Ssc5d, Ssh2, Ssr2, Ssr3, Ssrp1, Sstr3, Sstr4, St13, St3gal2, St3gal3, St3gal4,
St3gal5, St6gal1, St6gal2, St6galnac2, St6galnac3, St6galnac6, St7l, St8sia1, St8sia4, Stag2, Stag3, Stam, Stam2, Stambpl1, Stard10, Stard13, Stard3, Stard5, Stard6, Stard7, Stard9, Stat3, Stau1, Stau2, Stc2,
Steap2, Steap3, Stk10, Stk11, Stk24, Stk25, Stk26, Stk32b, Stk32c, Stk36, Stk38, Stk38l, Stk39, Stoml2, Ston2, Stox1, Stpg1, Stpg2, Strbp, Strn3, Stt3a, Stum, Stx11, Stx16, Stx1a,
Stx1b, Stx2, Stx4a, Stx6, Stxbp1, Stxbp2, Stxbp3, Stxbp4, Stxbp5l, Styxl1, Sub1, Sucla2, Suclg2, Sugct, Sugp1, Sult2b1, Sumo2, Sumo3, Sun2, Suox, Supt16, Supt20, Supt3, Supt4a, Supv3l1,
Surf1, Surf2, Susd3, Suv39h1, Suv39h2, Svbp, Svil, Svop, Swap70, Swi5, Swt1, Syce2, Syce3, Syk, Syncrip, Syndig1, Syndig1l, Syne3, Syngr1, Synpo, Syp, Sys1, Syt12, Syt15, Syt2,
Syt3, Syt7, Syvn1, Szrd1, Szt2, T, Tab1, Tab2, Tab3, Tacc3, Tada1, Tada2b, Tada3, Taf10, Taf11, Taf12, Taf4, Taf5l, Taf6l, Tafa5, Tagln2, Tal1, Tal2, Tamalin, Tamm41,
Tanc1, Taok2, Tap1, Tap2, Tapbp, Tarbp2, Tardbp, Tars3, Tas1r1, Tatdn1, Tatdn2, Tatdn3, Tax1bp1, Tbc1d1, Tbc1d10a, Tbc1d10b, Tbc1d10c, Tbc1d13, Tbc1d14, Tbc1d16, Tbc1d17, Tbc1d19, Tbc1d2, Tbc1d20, Tbc1d24,
Tbc1d25, Tbc1d7, Tbc1d9b, Tbcc, Tbccd1, Tbck, Tbkbp1, Tbl1xr1, Tbl2, Tbrg1, Tbx15, Tbx2, Tbx3, Tbx4, Tbx6, Tc2n, Tcea1, Tcea3, Tceanc2, Tcf12, Tcf20, Tcf24, Tcf25, Tcf3, Tcf4,
Tcf7, Tcf7l2, Tchp, Tcirg1, Tcof1, Tcp11l1, Tcta, Tcte3, Tctn1, Tdg, Tdp2, Tdrd5, Tdrd7, Tead2, Tedc1, Tef, Tenm2, Tenm4, Tent2, Tent4a, Tent4b, Tent5a, Tent5b, Tent5d, Tepsin,
Terf2, Tes, Tesk1, Tesmin, Tet2, Tet3, Tex10, Tex14, Tex19.1, Tex261, Tex30, Tfam, Tfap2b, Tfap4, Tfb1m, Tfb2m, Tfdp1, Tfdp2, Tfe3, Tfeb, Tfg, Tgfb3, Tgfbr1, Tgfbr2, Tgfbr3,
Tgfbr3l, Tgfbrap1, Tgif1, Tgs1, Tgtp1, Tgtp2, Tha1, Thap11, Thap12, Thap2, Thap7, Thbs3, Thbs4, Them6, Thnsl2, Thoc1, Thoc3, Thoc7, Thra, Thrap3, Thrb, Thsd1, Thumpd1, Thumpd3, Ticam1,
Tifa, Tigar, Tigd2, Tigd5, Timcc, Timm17a, Timm17b, Timm23, Timm44, Timmdc1, Timp3, Tinagl1, Tirap, Tjap1, Tjp1, Tjp3, Tk2, Tkt, Tlcd1, Tlcd3a, Tle2, Tle4, Tle6, Tlk1, Tlk2,
Tln1, Tlx2, Tm2d1, Tm2d2, Tm2d3, Tm7sf2, Tm7sf3, Tm9sf2, Tmbim4, Tmc6, Tmc7, Tmc8, Tmcc1, Tmcc2, Tmco1, Tmed2, Tmed3, Tmed5, Tmed9, Tmeff1, Tmem108, Tmem109, Tmem11, Tmem115, Tmem116,
Tmem117, Tmem120a, Tmem120b, Tmem121b, Tmem123, Tmem129, Tmem131, Tmem131l, Tmem132a, Tmem132e, Tmem135, Tmem143, Tmem144, Tmem14c, Tmem150a, Tmem151a, Tmem164, Tmem165, Tmem167, Tmem167b, Tmem168, Tmem170, Tmem170b, Tmem175, Tmem178,
Tmem178b, Tmem179b, Tmem183a, Tmem184b, Tmem185b, Tmem186, Tmem19, Tmem191, Tmem198b, Tmem201, Tmem208, Tmem214, Tmem217, Tmem219, Tmem220, Tmem222, Tmem229b, Tmem230, Tmem234, Tmem237, Tmem240, Tmem256, Tmem258, Tmem259, Tmem266,
Tmem267, Tmem268, Tmem35b, Tmem38b, Tmem39a, Tmem39b, Tmem42, Tmem43, Tmem44, Tmem51, Tmem53, Tmem54, Tmem59, Tmem59l, Tmem60, Tmem62, Tmem63a, Tmem65, Tmem68, Tmem70, Tmem79, Tmem80, Tmem82, Tmem87b, Tmem88,
Tmem8b, Tmem98, Tmem9b, Tmie, Tmsb10, Tmtc1, Tmub1, Tmub2, Tmx1, Tmx2, Tmx3, Tmx4, Tnfaip2, Tnfaip3, Tnfaip8, Tnfrsf12a, Tnfrsf9, Tnfsf11, Tnfsf12, Tnfsfm13, Tnik, Tnip1, Tnip2, Tnk1, Tnk2,
Tnks2, Tnni2, Tnnt1, Tnpo1, Tnpo2, Tnpo3, Tnrc6c, Tns1, Tns2, Tns3, Tom1l1, Tom1l2, Tomm22, Tomm34, Tomm6, Top1mt, Top2b, Top3b, Topaz1, Topbp1, Tor1a, Tor1aip1, Tor1aip2, Tor2a, Tor3a,
Tox, Tox2, Tox4, Tpbg, Tpcn1, Tpd52, Tpgs2, Tpk1, Tpm1, Tpm4, Tpmt, Tpra1, Tprkb, Tprn, Tpst2, Trabd2b, Tradd, Traf2, Traf5, Traf7, Trak2, Tram2, Trap1, Trappc10, Trappc12,
Trappc13, Trappc14, Trappc3, Trappc4, Trappc6a, Trappc8, Trappc9, Trdmt1, Trf, Trhde, Triap1, Trib2, Trim14, Trim23, Trim25, Trim27, Trim3, Trim32, Trim37, Trim39, Trim44, Trim47, Trim9, Trio, Triobp,
Trip11, Trip12, Trip13, Trip4, Trmo, Trmt10c, Trmt13, Trmt1l, Trmt2a, Trmt5, Trmt9b, Trmu, Trnau1ap, Trnt1, Trp53bp1, Trp53bp2, Trp53inp1, Trp53inp2, Trp53rka, Trp53rkb, Trp73, Trpc4ap, Trpm3, Trpm7, Trpm8,
Trpv4, Trrap, Trub2, Tsc22d1, Tsc22d2, Tsc22d4, Tsen2, Tsen34, Tsen54, Tsfm, Tsg101, Tsga10, Tshr, Tshz2, Tsku, Tsn, Tsnaxip1, Tspan12, Tspan14, Tspan15, Tspan4, Tspo, Tspoap1, Tspyl2, Ttbk2,
Ttc14, Ttc16, Ttc33, Ttc34, Ttc39b, Ttc4, Ttc7, Ttc7b, Ttc8, Ttc9c, Ttk, Ttl, Ttll12, Ttll13, Ttll3, Ttll5, Ttll8, Ttpal, Ttyh1, Tub, Tuba4a, Tuba8, Tubb3, Tubb4b, Tubb5,
Tubb6, Tubd1, Tubg1, Tubgcp2, Tubgcp3, Tubgcp4, Tulp1, Tulp4, Tusc2, Tusc3, Tut4, Tut7, Tvp23b, Twnk, Txlna, Txn2, Txndc16, Txndc17, Txndc5, Txndc9, Txnip, Txnl4a, Txnl4b, Txnrd2, Tyw5,
U2surp, Uap1, Uap1l1, Uba5, Uba52, Uba6, Uba7, Ubac1, Ubald1, Ubap2l, Ubb, Ubc, Ube2a, Ube2b, Ube2e1, Ube2e3, Ube2f, Ube2g2, Ube2i, Ube2j2, Ube2n, Ube2o, Ube2t, Ube2v1, Ube3b,
Ube3c, Ube3d, Ube4b, Ubiad1, Ubl3, Ubl5, Ubp1, Ubqln2, Ubqln4, Ubr4, Ubr5, Ubtd1, Ubxn1, Ubxn10, Ubxn2a, Ubxn2b, Ubxn6, Ubxn8, Uchl1, Uck1, Ucp2, Ufl1, Ufm1, Ufsp1, Uggt1,
Uggt2, Ugp2, Ugt8a, Uhmk1, Uhrf1, Uhrf2, Uimc1, Ulk4, Umad1, Unc119, Unc13b, Unc13d, Unc45b, Unc50, Unc5a, Unc5c, Unc79, Unkl, Upf2, Upp2, Uqcc2, Uqcc6, Uqcrc1, Uqcrh, Uqcrq,
Urb2, Urgcp, Uri1, Uros, Usf1, Usf2, Usf3, Uso1, Usp1, Usp10, Usp12, Usp14, Usp16, Usp19, Usp2, Usp20, Usp21, Usp25, Usp28, Usp3, Usp30, Usp31, Usp32, Usp36, Usp37,
Usp4, Usp40, Usp43, Usp48, Usp49, Usp8, Uspl1, Ust, Utp14a, Utp14b, Utp15, Utp18, Utp3, Utp4, Uvssa, Uxs1, Vac14, Vamp2, Vamp3, Vamp4, Vamp8, Vangl2, Vars1, Vars2, Vash2,
Vasp, Vav1, Vax2, Vcan, Vdac2, Vdac3, Vezt, Vgll3, Vgll4, Vhl, Vil1, Vipr2, Vkorc1l1, Vma21, Vmn1r4, Vmp1, Vopp1, Vpreb1a, Vps13a, Vps13b, Vps13c, Vps16, Vps25, Vps26a, Vps26c,
Vps28, Vps29, Vps33a, Vps36, Vps37b, Vps41, Vps4b, Vps51, Vps53, Vps54, Vps8, Vps9d1, Vrk2, Vrk3, Vsig10, Vsir, Vstm2l, Vsx1, Vta1, Vti1a, Vti1b, Vwa5b2, Vwa8, Vwce, Wac,
Wars1, Wars2, Wasf1, Wasf2, Washc1, Washc5, Wbp1, Wbp1l, Wbp4, Wdfy1, Wdfy2, Wdfy3, Wdhd1, Wdpcp, Wdr1, Wdr12, Wdr13, Wdr25, Wdr3, Wdr31, Wdr4, Wdr41, Wdr44, Wdr7, Wdr76,
Wdr77, Wdr81, Wdr89, Wdr90, Wdr91, Wdr93, Wdsub1, Wee1, Whr1, Wif1, Wipf1, Wipf2, Wipf3, Wipi1, Wipi2, Wiz, Wnk4, Wnt1, Wnt10b, Wnt11, Wnt5a, Wnt6, Wnt7a, Wnt7b, Wnt9a,
Wnt9b, Wsb2, Wtip, Wwc2, Wwp1, Wwp2, Xiap, Xkr4, Xkr5, Xndc1, Xntrpc, Xpc, Xpnpep1, Xpnpep3, Xpo1, Xpo4, Xpo5, Xpo6, Xpot, Xrcc1, Xrcc2, Xrcc3, Xrcc4, Xrcc6, Xylt2,
Yae1d1, Yaf2, Yap1, Yars1, Yars2, Ybx2, Ybx3, Yeats4, Yes1, Yif1b, Yipf3, Yju2, Ylpm1, Yme1l1, Ypel1, Ypel3, Ypel5, Yrdc, Ythdc1, Ythdf3, Ywhab, Ywhag, Ywhah, Ywhaq, Ywhaz,
Yy1, Zap70, Zbed4, Zbed6, Zbtb10, Zbtb12, Zbtb16, Zbtb18, Zbtb2, Zbtb20, Zbtb25, Zbtb26, Zbtb33, Zbtb34, Zbtb35, Zbtb38, Zbtb4, Zbtb43, Zbtb44, Zbtb48, Zbtb49, Zbtb5, Zbtb6, Zbtb7a, Zbtb7b,
Zbtb9, Zc3h10, Zc3h12a, Zc3h12b, Zc3h12c, Zc3h15, Zc3h18, Zc3h3, Zc3h4, Zc3h7a, Zc3hav1, Zcchc17, Zcchc8, Zcrb1, Zdhhc12, Zdhhc13, Zdhhc16, Zdhhc17, Zdhhc2, Zdhhc20, Zdhhc21, Zdhhc23, Zdhhc24, Zdhhc4, Zdhhc5,
Zdhhc6, Zdhhc7, Zdhhc9, Zeb1, Zer1, Zfand1, Zfand2b, Zfand4, Zfas1, Zfc3h1, Zfhx2, Zfp105, Zfp106, Zfp109, Zfp12, Zfp143, Zfp184, Zfp185, Zfp213, Zfp219, Zfp236, Zfp24, Zfp248, Zfp26, Zfp260,
Zfp266, Zfp276, Zfp28, Zfp280b, Zfp280d, Zfp281, Zfp282, Zfp292, Zfp3, Zfp322a, Zfp341, Zfp346, Zfp36, Zfp362, Zfp365, Zfp36l1, Zfp382, Zfp384, Zfp385c, Zfp397, Zfp398, Zfp407, Zfp408, Zfp41, Zfp414,
Zfp422, Zfp438, Zfp446, Zfp451, Zfp467, Zfp473, Zfp507, Zfp511, Zfp512b, Zfp513, Zfp516, Zfp518a, Zfp518b, Zfp521, Zfp523, Zfp524, Zfp526, Zfp532, Zfp553, Zfp560, Zfp568, Zfp57, Zfp574, Zfp579, Zfp592,
Zfp608, Zfp612, Zfp617, Zfp619, Zfp62, Zfp629, Zfp637, Zfp639, Zfp646, Zfp652, Zfp667, Zfp668, Zfp672, Zfp687, Zfp688, Zfp689, Zfp696, Zfp697, Zfp7, Zfp703, Zfp706, Zfp709, Zfp715, Zfp768, Zfp770,
Zfp771, Zfp784, Zfp809, Zfp810, Zfp82, Zfp820, Zfp827, Zfp846, Zfp866, Zfp871, Zfp879, Zfp882, Zfp942, Zfp959, Zfpl1, Zfpm1, Zfpm2, Zfr2, Zfyve16, Zfyve27, Zfyve28, Zgpat, Zhx1, Zhx2, Zkscan16,
Zkscan3, Zkscan6, Zkscan8, Zmat3, Zmiz1, Zmiz2, Zmym1, Zmym2, Zmym3, Zmym4, Zmym5, Zmym6, Zmynd10, Zmynd11, Zmynd12, Zmynd15, Zmynd19, Zmynd8, Znfx1, Znhit6, Znrf1, Znrf2, Znrf3, Zp3, Zpbp2,
Zpr1, Zranb2, Zranb3, Zrsr2, Zscan12, Zscan2, Zscan21, Zscan25, Zscan29, Zswim5, Zyg11b, Zzz3
